# OE21

Organism: Homo sapiens
Source: Harmonizome dataset COSMIC Cell Line Gene CNV Profiles
Set type: cell line
Association: gene-cell line associations by copy number variation of gene across cell lines
Measurement: copy number variation by microarray

High copy number (57):
RINT1, PUS7, SRPK2, ATXN7L1, EFCAB10, KMT2E, PHOX2A, INPPL1, FOLR1, CLPB, FOLR2, FOLR3, ALG1L9P, FAM86C1P, DEFB108B, LAMTOR1, ANAPC15, LRTOMT, LOC100133315, RNF121, NUMA1, MIR3165, LOC100129216, IL18BP, KRTAP5-9,
KRTAP5-11, KRTAP5-8, KRTAP5-7, NADSYN1, KRTAP5-10, FLJ42102, DHCR7, HPVC1, MRGPRD, MRGPRF, VSTM2A, MIR3664, SHANK2-AS3, VOPP1, LANCL2, SEC61G, TPCN2, EGFR-AS1, EGFR, FADD, MIR548K, PPFIA1, MYEOV, FGF3, CTTN,
ANO1, FGF4, CCND1, FGF19, LTO1, SHANK2-AS1, SHANK2

Low copy number (23):
SHPK, TRPV1, CTNS, MIR4529, TCF4, DEFB109A, LRP1B, FAM47A, FAM66A, DEFB4A, FAM90A10, FAM90A7, SPAG11A, DEFB107B, DEFB107A, LOC649352, DEFB105A, ZNF705B, DEFB106A, SPAG11B, DEFB4B, DEFB104B, DEFB103A
